# pseudouridine synthesis

Organism: Bos taurus
Source: Gene Ontology annotations
Aspect: biological process
Evidence codes: IBA biological aspect of ancestor; IEA electronic annotation

The intramolecular conversion of uridine to pseudouridine within an RNA molecule.

Genes annotated directly (2):
- PUS7 (pseudouridine synthase 7): involved in, IEA; IBA
- PUS7L (pseudouridine synthase 7 like): involved in, IEA; IBA

Genes annotated directly: involved in, IEA (15):
- A0AAA9TX77
- DKC1 (dyskerin pseudouridine synthase 1)
- GAR1 (GAR1 ribonucleoprotein)
- NAF1 (nuclear assembly factor 1 ribonucleoprotein)
- NOP10 (NOP10 ribonucleoprotein)
- PUS1 (pseudouridine synthase 1)
- PUS10 (pseudouridine synthase 10)
- PUS3 (pseudouridine synthase 3)
- PUSL1 (pseudouridine synthase like 1)
- RPUSD1 (RNA pseudouridine synthase domain containing 1)
- RPUSD2 (RNA pseudouridine synthase domain containing 2)
- RPUSD3 (RNA pseudouridine synthase D3)
- RPUSD4 (RNA pseudouridine synthase D4)
- TRUB1 (TruB pseudouridine synthase family member 1)
- TRUB2 (TruB pseudouridine synthase family member 2)

Further genes annotated to more specific terms (2):
NHP2 TSR3

Identifier: GO:0001522
Synonyms: pseudouridylation
Parent terms: is a RNA modification
Child terms with annotated genes: rRNA pseudouridine synthesis (6); tRNA pseudouridine synthesis (9); snRNA pseudouridine synthesis (1); mRNA pseudouridine synthesis (9)
